# pheochromocytoma/paraganglioma syndrome 5

Organism: Rattus norvegicus
Source: Alliance of Genome Resources disease annotations
Evidence codes: IEA electronic annotation

A paraganglioma characterized by the development of neuroendocrine tumors, usually in adulthood that has material_basis_in heterozygous mutation in the SDHA gene on chromosome 5p15.

Associated genes (1):
- Sdha (succinate dehydrogenase complex flavoprotein subunit A): implicated via orthology, IEA based on SDHA (Hsa)

Identifier: DOID:0061220
Synonyms: Paragangliomas 5; PGL5; PPGL5
Parent terms: is a Hereditary Paraganglioma-Pheochromocytoma Syndromes
